Organism: Danio rerio
Source: Gene Ontology annotations
Aspect: cellular component
Evidence codes: IDA direct assay; IEA electronic annotation

Genes annotated directly (2):
- abcg2a: part of, IDA PMID:17932252
- abch1: part of, IEA

GO term: ATP-binding cassette (ABC) transporter complex
A complex for the transport of metabolites into and out of the cell, typically comprised of four domains; two membrane-associated domains and two ATP-binding domains at the intracellular face of the membrane, that form a central pore through the plasma membrane. Each of the four core domains may be encoded as a separate polypeptide or the domains can be fused in any one of a number of ways into multidomain polypeptides. In Bacteria and Archaebacteria, ABC transporters also include substrate binding proteins to bind substrate external to the cytoplasm and deliver it to the transporter.
Identifier: GO:0043190
Parent terms: is a ATPase dependent transmembrane transport complex; is a plasma membrane protein complex
